# 17192395-Table1

Organism: Homo sapiens
Source: Harmonizome dataset GeneSigDB Published Gene Signatures
Set type: PubMedID
Association: gene-PubMedID associations by PubMedID of publication reporting gene signature
Measurement: association by data aggregation

Genes (44):
PPBP, TSPAN15, GJA4, IL9R, ITGA2B, CAV1, CD69, CD9, PF4, ANPEP, TNFRSF14, ADGRG1, VSIG2, GPR171, NPR3, GP1BA, CCL5, CD40, TREML2, ADAM10, MPIG6B, LAT, LY6G5C, CD84, TMEM40,
LAT2, NINJ2, PECAM1, FCER1A, GP9, ITGA6, TSPAN18, SELP, MEST, SUCNR1, FCER1G, ICAM2, RTN4R, PLXDC2, SLC44A1, CAV2, LST1, TLR9, PTAFR

Study: PMID:17192395
Link: http://genesigdb.org/genesigdb/signaturedetail.jsp?signatureId=17192395-Table1
